pancreatic ductal adenocarcinoma
Xenopus tropicalis, Alliance of Genome Resources disease annotations

A pancreatic adenocarcinoma that derives from pancreatic duct cells.

Identifier: DOID:3498
Synonyms: ductal adenocarcinoma of the pancreas; pancreatic tubular adenocarcinoma; PDAC
Parent terms: is a pancreatic ductal carcinoma; is a pancreatic adenocarcinoma
Child terms with annotated genes: pancreatic adenosquamous carcinoma (1)
Evidence codes: IEA electronic annotation

Associated genes (38):
- nras (neuroblastoma RAS viral (v-ras) oncogene homolog): implicated via orthology, IEA based on Ras85D (Dme)
- e2f1 (E2F transcription factor 1): marker via orthology, IEA based on E2F1 (Hsa) | implicated via orthology, IEA based on E2F1 (Hsa)
- smad2 (SMAD family member 2): marker via orthology, IEA based on SMAD2 (Hsa)
- tgfb2 (transforming growth factor beta 2): marker via orthology, IEA based on TGFB2 (Hsa)
- rala (v-ral simian leukemia viral oncogene homolog A (ras related)): marker via orthology, IEA based on RALA (Hsa)
- vegfd (vascular endothelial growth factor D): marker via orthology, IEA based on VEGFD (Hsa)
- ccne2 (cyclin E2): implicated via orthology, IEA based on CycE (Dme)
- vnn1 (vanin 1): marker via orthology, IEA based on VNN1 (Hsa)
- ccnd1 (cyclin D1): marker via orthology, IEA based on CCND1 (Hsa) | implicated via orthology, IEA based on CCND1 (Hsa)
- pik3r2 (phosphoinositide-3-kinase regulatory subunit 2): implicated via orthology, IEA based on PIK3R2 (Hsa)
- tp53 (tumor protein p53): implicated via orthology, IEA based on p53 (Dme)
- ptprm (protein tyrosine phosphatase, receptor type M): marker via orthology, IEA based on PTPRM (Hsa)
- pld1 (phospholipase D1): marker via orthology, IEA based on PLD1 (Hsa)
- smad10 (SMAD family member 10): implicated via orthology, IEA based on Med (Dme)
- tgfb1 (transforming growth factor beta 1): marker via orthology, IEA based on TGFB1 (Hsa)
- foxm1 (forkhead box M1): marker via orthology, IEA based on FOXM1 (Hsa)
- ccne1 (cyclin E1): implicated via orthology, IEA based on CycE (Dme)
- tp63 (tumor protein p63): implicated via orthology, IEA based on p53 (Dme)
- cd59 (CD59 molecule (CD59 blood group)): marker via orthology, IEA based on CD59 (Hsa)
- tgfbr1 (transforming growth factor beta receptor I): implicated via orthology, IEA based on TGFBR1 (Hsa)
- fubp1 (far upstream element binding protein 1): marker via orthology, IEA based on FUBP1 (Hsa)
- got1 (glutamic-oxaloacetic transaminase 1): implicated via orthology, IEA based on GOT1 (Hsa)
- pik3cg (phosphatidylinositol-4,5-bisphosphate 3-kinase catalytic subunit gamma): marker via orthology, IEA based on PIK3CG (Hsa)
- calr (calreticulin): implicated via orthology, IEA based on CALR (Hsa)
- rac1 (Rac family small GTPase 1): marker via orthology, IEA based on RAC1 (Hsa)
- smad4 (SMAD family member 4): implicated via orthology, IEA based on Med (Dme)
- hras (HRas proto-oncogene, GTPase): implicated via orthology, IEA based on Ras85D (Dme)
- akr7a2 (aldo-keto reductase family 7, member A2): marker via orthology, IEA based on AKR7A2 (Hsa)
- tp73 (tumor protein p73): implicated via orthology, IEA based on p53 (Dme)
- krasl (KRAS proto-oncogene, GTPase like): implicated via orthology, IEA based on Ras85D (Dme)
- glipr2 (GLI pathogenesis-related 2): marker via orthology, IEA based on GLIPR2 (Hsa)
- LOC100497187 (Golgi-associated plant pathogenesis-related protein 1-like): marker via orthology, IEA based on GLIPR2 (Hsa)
- kras (KRAS proto-oncogene, GTPase): implicated via orthology, IEA based on Ras85D (Dme)
- cdk4 (cyclin-dependent kinase 4): marker via orthology, IEA based on CDK4 (Hsa)
- ptprb (protein tyrosine phosphatase, receptor type B): marker via orthology, IEA based on PTPRB (Hsa)
- hspa8 (heat shock protein family A (Hsp70) member 8): marker via orthology, IEA based on HSPA8 (Hsa)
- agr2 (anterior gradient 2, protein disulphide isomerase family member): marker via orthology, IEA based on AGR2 (Hsa)
- eif5a2 (eukaryotic translation initiation factor 5A): implicated via orthology, IEA based on HYP2 (Sce)
